Breast Cancer, dataset: 49gen
Homo sapiens, Enrichr library Enrichr Users Contributed Lists 2020

Set type: gene lists contributed by users
Resource: https://maayanlab.cloud/Enrichr

Genes (942):
ABCA12, ABCC4, ABCF2, ABCF2-H2BK1, ABCG1, ABHD11, ABHD14A, ABI3BP, ACO1, ACOT6, ACSL4, ACVR1B, ADAM12, ADAMTS12, ADAMTS17, ADAMTS6, ADGRG1, ADGRV1, AFAP1, AFAP1L1, AFG2A, AFP, AFTPH, AGPAT4, AGR2,
AHR, AIF1L, AKAP12, AKR1B1, AKTIP, ALDH3B2, AMPD3, ANK1, ANK3, ANKRD28, ANKRD33B, ANTXR1, ANTXR2, ANXA1, ANXA10, ANXA5, ANXA9, AOX1, AP1G2, AP1M1, AP1S2, APBA2, APOBEC3B, APOBEC3D, APOBEC3F,
APOBEC3G, APOBEC3H, APOL6, ARF4, ARHGAP18, ARHGAP21, ARHGAP8, ARHGEF16, ARHGEF26, ARHGEF28, ARRDC1, ARSJ, ASAP1, ASB1, ATG4B, ATP2A3, ATP2C2, ATXN1, AVEN, AVL9, AXL, B3GLCT, BAG2, BAG5, BCAM,
BCAT1, BDNF, BICC1, BICD1, BICD2, BICDL1, BICDL2, BIN1, BIN3, BLNK, BLVRB, BMP2, BOLA1, BRI3, BRWD1, BSPRY, BYSL, C1QTNF6, CACFD1, CACNA1D, CALD1, CALM3, CAMK1, CAMK2N1, CAMK4,
CAMSAP3, CASKIN2, CAST, CASZ1, CAV1, CBR3, CCBE1, CCDC121, CCDC125, CCDC127, CCDC50, CCDC6, CCDC71L, CCDC80, CCDC82, CCDC88A, CCNB1, CCSER1, CD24, CD274, CD320, CDC14B, CDC14C, CDC42, CDC42BPG,
CDC42SE1, CDC50B, CDH11, CDK15, CDK6, CDS1, CEACAM1, CEACAM5, CEACAM6, CEACAM7, CEBPA, CELSR1, CEMIP, CENPV, CEP112, CEP85L, CEP89, CFAP58, CFH, CFHR1, CFHR2, CFL2, CGN, CHDH, CHFR,
CHIC2, CHM, CHMP4C, CHPF2, CHST2, CHST3, CHST7, CISH, CKAP4, CKMT1A, CKMT1B, CLDN11, CLDN3, CLDN4, CLDN7, CLDND1, CLIC4, CLIP4, CLK2, CLMN, CLMP, CLSPN, CMTM3, CMTM4, CNNM4,
CNOT11, CNRIP1, CNTNAP1, COL13A1, COL3A1, COL4A1, COL4A2, COL5A1, COL6A1, COL8A1, COLGALT1, COPZ2, CORO1B, CORO1C, COTL1, CPT1A, CRABP2, CRB3, CREB3L4, CSAD, CSF1, CSF2, CSNK1A1, CSRP2, CTAGE1,
CTAGE15, CTAGE4, CTAGE6, CTAGE8, CTAGE9, CTSB, CTSC, CXCL1, CXCL2, CXCL3, CYB561, CYB5R4, CYP2J2, DAB2, DAPP1, DBNDD1, DCAF11, DCBLD2, DCXR, DDAH1, DDX49, DENND2D, DENND5B, DFFA, DHTKD1,
DLC1, DLG3, DNAJB4, DNAJB5, DNAJC18, DNAJC8, DNER, DNM3, DOCK5, DPP3, DPY19L2, DPY19L2P1, DPY19L2P2, DPYD, DPYSL2, DRC4, DSC2, DSE, DSEL, DST, DUBR, DUSP6, DUSP7, DYRK3, EDARADD,
EDIL3, EFHD1, EFHD2, EFNA1, EFNA3, EFNA4, EHD2, EID2B, EIF2AK1, EIF2AK3, EIF4EBP2, ELF3, ELK3, ELL2, ELL3, ELMO3, EMC1, EME2, EMP2, EMP3, ENDOV, ENPP5, EPB41L1, EPB41L4A, EPB41L5,
EPCAM, EPHA1, EPHA2, EPHB3, EPN3, EPPK1, EPS8L1, ERBB3, ERCC2, ERFE, ERI1, ERICH1, ERLIN1, ERP27, ERRFI1, ESPN, ESRP1, ETFA, ETS1, ETV1, ETV5, EVC, EXOSC10, EXT1, F11R,
FA2H, FAM110A, FAM110C, FAM171A1, FAM174B, FAM222A, FAT4, FBN1, FBRSL1, FGF2, FGFR1, FHDC1, FHOD3, FKBP7, FKRP, FMNL2, FMNL3, FN1, FOSL1, FOSL2, FOXA1, FOXF2, FRAT1, FRAT2, FRK,
FRMD5, FRMD6, FST, FSTL1, FTL, FUT9, FXN, FXYD3, FYN, GAA, GAB1, GADD45G, GALNT5, GALNT6, GAN, GATA3, GBE1, GBP1, GBP2, GBP3, GCA, GCH1, GEM, GEMIN4, GFPT2,
GGCT, GINS4, GJA1, GLIPR1, GLIS3, GLOD5, GLS, GLS2, GNAI1, GNG12, GOLT1A, GPALPP1, GPD1L, GPR137B, GPR160, GPR176, GPX8, GRHL1, GRHL2, GRIP1, GRTP1, GSE1, GSTO1, GSTP1, GTF2E2,
GTF2H1, GXYLT2, GYPC, HABP4, HBEGF, HDHD3, HEATR5B, HEG1, HID1, HILPDA, HMGA2, HNRNPA2B1, HOOK1, HOOK2, HP1BP3, HR, HRCT1, HRH1, HTRA1, HUNK, HUWE1, ICA1, IDH2, IFIT3, IFT27,
IGF2BP2, IGF2BP3, IGFBP2, IGFBP6, IGFBP7, IGSF5, IGSF9, IKBIP, IL17RB, IL1B, IL1RAP, IL31RA, IL6, IL7R, ILDR1, INHBB, INPP1, IQCE, IRAK2, IRF1, IRF6, IRX3, ISM1, ITGA3, ITGA5,
ITGB1, ITPRIP, JAG1, JUP, KATNAL1, KCNC3, KCNQ5, KCTD12, KCTD15, KCTD20, KDF1, KDM7A, KIAA0040, KIF1B, KIF7, KIZ, KLF12, KLF8, KLHL13, KLHL21, KMT5C, KPNB1, KRT19, KRT8, LACTB,
LARP4B, LARP6, LHFPL2, LHX9, LIF, LIFR, LIMK2, LIX1L, LLGL2, LNX1, LOX, LOXL2, LPAR1, LRBA, LRCH3, LRP12, LRRC8A, LRRC8B, LRRK1, LRTOMT, LSR, LTBP3, LY96, LYN, LYPD3,
MACC1, MACROD1, MAD1L1, MAD2L2, MAFG, MAL2, MAMLD1, MAN1C1, MAN2A2, MANF, MANSC1, MAP1B, MAP4, MAP4K3, MAP7, MAP7D1, MAP7D3, MAPK12, MAPRE2, MARVELD2, MARVELD3, MB, MBD3, MBTD1, MCAM,
MCEE, MCF2L, MCTP1, MDFIC, MEF2C, MGAT4A, MIA2, MICA, MICAL2, MICB, MID2, MIER2, MIMS2, MIR100HG, MIR1199, MIR146A, MIR34A, MIR4435-2HG, MIR452, MITF, MMP14, MMP16, MMRN2, MNDA, MORC2,
MPP1, MPP7, MPZL3, MRC2, MREG, MRPL54, MRTO4, MSANTD3, MSANTD3-TMEFF1, MSC, MSN, MSRB3, MT1X, MT2A, MTA3, MTCL1, MTMR2, MUC20, MXRA7, MYB, MYDGF, MYH14, MYLK, MYO1D, MYO5B,
MYO5C, MYO6, NABP1, NAT14, NAV3, NBEAL2, NCAPG, NCS1, NDRG2, NDUFAF2, NDUFS4, NEBL, NECAP2, NECTIN1, NECTIN3, NECTIN4, NEGR1, NEO1, NEXN, NGF, NHSL3, NIN, NIPSNAP1, NMT2, NNMT,
NOD2, NR3C1, NREP, NRG1, NT5E, NUAK1, NUDC, NUP153, NUP210, NXPE3, OCLN, OGFRL1, ORAI2, OSBP2, OSBPL8, OSMR, OVOL2, P3H1, P3H2, PACSIN1, PAG1, PAIP2B, PAQR5, PAQR6, PAQR8,
PARP4, PATJ, PATZ1, PAX9, PBK, PBX1, PCP2, PDCD5, PDE4A, PDE7B, PDGFB, PDLIM4, PDP1, PER2, PEX11A, PEX13, PEX14, PGAP2, PHC2, PHKA2, PHLDB2, PHTF1, PI4K2A, PID1, PIK3C2B,
PIK3IP1, PINX1, PKD2, PLA2G12A, PLAC8, PLAG1, PLAU, PLAUR, PLCH1, PLCL2, PLCXD1, PLEKHM2, PLEKHO1, PLOD1, PLPP1, PLPP4, PLXNB1, PMP22, PMS2, PNMA2, PNPLA6, PNPLA7, POFUT1, POLH, POU2F3,
PPM1B, PPP1R13B, PPP1R18, PPP1R3D, PPP2R5A, PPP4C, PRELID2, PRKCA, PRKCZ, PRLR, PRNP, PROM2, PROS1, PRR15, PRR15L, PRR16, PRR36, PRR5, PRR5L, PRRG2, PRRG4, PRRX1, PRSS8, PRUNE1, PSD4,
PSG1, PSG3, PSG4, PSG6, PSG7, PSG8, PSG9, PTK7, PTN, PTPN18, PTPRE, PTPRG, PTPRR, PTX3, PWWP2B, PYGO1, PYGO2, PYHIN1, PYM1, QKI, QPRT, QSOX2, RAB11A, RAB11FIP4, RAB15,
RAB17, RAB25, RAB32, RAB3D, RAB40A, RAB40AL, RAB40B, RAB8B, RABEP2, RAD18, RAD9A, RALGPS1, RAMP1, RAPGEF5, RASEF, RBMS3, RCN3, RECK, RECQL5, RELB, RFK, RFTN1, RGL2, RGL3, RGS2,
RGS20, RHBDF1, RHEBL1, RHOH, RHOV, RHPN2, RHPN2P1, RMND5A, RNF103, RORC, RRAS, RRAS2, RSPH1, RTN4, RUNX2, S100A14, SACK1H, SACS, SAMD9L, SBK1, SCIN, SCYL3, SDCBP, SELENBP1, SEMA4A,
SERPINB8, SERPINE1, SERPINE2, SERPINH1, SETD6, SFT2D3, SGCB, SGTB, SH2B3, SH2D5, SH3BGRL3, SH3KBP1, SH3YL1, SHANK2, SHOX2, SHTN1, SIDT1, SLC1A2, SLC25A29, SLC25A37, SLC29A2, SLC2A10, SLC35A1, SLC35B4, SLC35G2,
SLC36A4, SLC37A1, SLC39A11, SLC39A14, SLC48A1, SLC52A3, SLC67A2, SLIT2, SLX4IP, SMAD9, SMARCD2, SMPD1, SMPDL3B, SNAI2, SNHG3, SNX27, SNX9, SOCS3, SOX13, SP100, SPATS2L, SPDEF, SPDL1, SPINT1, SPINT2,
SPRED1, SPRY2, SPTBN1, SREK1IP1, SRGN, SRPX, SSH1, SSH2, SSH3, ST14, ST3GAL6, STAMBPL1, STARD10, STARD9, STK11, STK26, STRBP, STRIP2, STX2, SULT1A1, SULT1A2, SULT1A3, SULT1A4, SULT2B1, SUSD5,
SYCE3, SYCP2, SYDE1, SYK, SYNE4, SYNGR1, SYNGR2, SYNJ2, SYT7, SYTL1, TAP2, TBC1D30, TC2N, TET3, TFF3, TFPI, TGFB1, TGFB1I1, TGFBI, TGFBR2, TGOLN2, THBS1, THEM6, THNSL2, THRB,
TIMP1, TIMP3, TINCR, TJP3, TKFC, TLCD1, TM7SF2, TM9SF1, TMC6, TMEFF1, TMEM125, TMEM134, TMEM158, TMEM167A, TMEM18, TMEM184A, TMEM200B, TMEM254, TMEM43, TMEM45B, TMEM79, TMPRSS13, TNC, TNFAIP3, TNPO1,
TOB1, TOMT, TOX2, TP53I11, TPD52, TPD52L1, TPGS2, TPM2, TRAF4, TRAPPC6A, TRIL, TRIO, TRIOBP, TSC22D3, TSPAN1, TSPAN13, TSPAN15, TTC39A, TTC9, TTL, TUBB6, TUG1, TXNDC15, TXNRD1, TYMS,
UBR4, UBXN8, UCP2, ULK3, UNC5A, UROD, VAMP3, VAV3, VEGFC, VGLL3, VIM, VPS37C, VTCN1, WDR59, WNT5B, XAF1, XBP1, YBX2, YDJC, ZBTB37, ZBTB41, ZBTB42, ZC3H12C, ZCWPW1, ZDHHC2,
ZDHHC23, ZDHHC24, ZEB1, ZEB2, ZG16B, ZHX2, ZKSCAN1, ZMYND15, ZNF296, ZNF467, ZNF518A, ZNF652, ZNF664, ZNF704, ZNF750, ZSCAN20, ZSWIM5
